GO term: very-long-chain (3R)-3-hydroxyacyl-CoA dehydratase activity
Species: Dictyostelium discoideum
Database: Gene Ontology annotations
Description: Catalysis of the reaction: a very-long-chain (3R)-3-hydroxyacyl-CoA = H2O + a very-long-chain (2E)-enoyl-CoA. This reaction is the third (dehydration) step of the four-step fatty acid elongation cycle in the endoplasmic reticulum that extends fatty acids of C-16 or longer with an additional 2-C unit.
Identifier: GO:0102158
Synonyms: very-long-chain 3-hydroxyacyl-CoA dehydratase activity
Parent terms: is a (2E)-enoyl-CoA hydratase activity
Aspect: molecular function
Evidence codes: IEA electronic annotation

Genes annotated directly (2):
- DDB_G0278113 (hypothetical protein): enables, IEA
- DDB_G0278683 (hypothetical protein): enables, IEA
